Organism: Homo sapiens
Source: Harmonizome dataset GO Molecular Function Annotations 2023
Set type: molecular function
Association: gene-molecular function associations from curated gene annotations
Measurement: association by literature curation

Genes (14):
ARSA ARSB ARSD ARSF ARSG ARSH ARSI ARSJ ARSK ARSL GALNS STS SULF1 SULF2

Gene set: arylsulfatase activity
Catalysis of the reaction: a phenol sulfate + H2O = a phenol + sulfate. (Gene Ontology, GO_0004065)
Link: http://amigo.geneontology.org/amigo/term/GO:0004065
